gastric papillary adenocarcinoma
Danio rerio, Alliance of Genome Resources disease annotations

A papillary adenocarcinoma that is located in the stomach.

Identifier: DOID:5593
Synonyms: papillary adenocarcinoma of stomach
Parent terms: is a papillary adenocarcinoma; is a gastric adenocarcinoma
Evidence codes: IEA electronic annotation

Associated genes (2):
- gli1 (GLI family zinc finger 1): marker via orthology, IEA based on GLI1 (Hsa)
- smo (smoothened, frizzled class receptor): marker via orthology, IEA based on SMO (Hsa)
